microRNA set: GO0010745 negative regulation of macrophage derived foam cell differentiation
Species: Homo sapiens
Database: miEAA, miRWalk GO mature

microRNAs (35):
hsa-miR-192-5p, hsa-miR-196a-5p, hsa-miR-30e-3p, hsa-miR-142-3p, hsa-miR-335-5p, hsa-let-7b-5p, hsa-miR-615-3p, hsa-miR-32-5p, hsa-miR-130b-3p, hsa-miR-20b-5p, hsa-miR-124-3p, hsa-miR-19a-3p, hsa-miR-24-3p, hsa-miR-204-5p, hsa-miR-26a-5p, hsa-miR-27b-3p, hsa-miR-215-5p, hsa-miR-758-3p, hsa-miR-98-5p, hsa-miR-1-3p, hsa-miR-141-3p, hsa-miR-26b-5p, hsa-miR-130a-3p, hsa-miR-33a-5p, hsa-miR-7-5p,
hsa-miR-10b-5p, hsa-miR-519d-3p, hsa-miR-138-5p, hsa-miR-30c-5p, hsa-miR-21-5p, hsa-miR-613, hsa-miR-33b-5p, hsa-miR-27a-3p, hsa-miR-22-3p, hsa-let-7a-5p
